microRNA set: interleukin-9-mediated signaling pathway (GO:0038113)
Species: Rattus norvegicus
Database: miEAA, GO Annotations indirect mature

microRNAs (3):
rno-miR-124-3p, rno-miR-17-5p, rno-miR-98-5p
